Phenotype: decreased miniature excitatory postsynaptic current amplitude
Species: Mus musculus
Database: Mouse Genome Informatics, Mammalian Phenotype annotations of single-gene genotypes
Description: decrease in the size (height or maximum displacement) of the miniature excitatory postsynaptic current wave
Identifier: MP:0014372
Synonyms: reduced mEPSC amplitude; reduced miniature excitatory post-synaptic current amplitude
Parent terms: is a abnormal miniature excitatory postsynaptic current amplitude

Genes whose perturbation gives this phenotype (8):
- Arf4 (ARF GTPase 4): Arf4<Gt(CSH658)Byg>/Arf4<+> PMID:23050017
- Cacng2 (calcium channel, voltage-dependent, gamma subunit 2): Cacng2<tm2.1Suto>/Cacng2<tm2.1Suto> PMID:20547132; Cacng2<em1Tern>/Cacng2<em1Tern> PMID:32697982
- Cacng4 (calcium channel, voltage-dependent, gamma subunit 4): Cacng4<tm1Ran>/Cacng4<tm1Ran> PMID:17880894
- Cacng8 (calcium channel, voltage-dependent, gamma subunit 8): Cacng8<tm1Ran>/Cacng8<tm1Ran> PMID:23522044; Cacng8<tm1Ran>/Cacng8<tm1Ran> PMID:34099816; Cacng8<tm1Ran>/Cacng8<+> PMID:34099816
- Cadps (Ca2+-dependent secretion activator): Cadps<tm1Bros>/Cadps<tm1Bros> PMID:18022372
- Lgi1 (leucine-rich repeat LGI family, member 1): Lgi1<tm1Mafu>/Lgi1<tm1Mafu> PMID:20133599
- Lhx5as1 (LIM homeobox 5, antisense 1): Lhx5as1<em1Jzx>/Lhx5as1<em1Jzx> PMID:35196493
- Slc17a6 (solute carrier family 17 (sodium-dependent inorganic phosphate cotransporter), member 6): Slc17a6<tm1Lex>/Slc17a6<tm1Lex> PMID:17108179
